nh2terminal
Homo sapiens, Harmonizome dataset GeneRIF Biological Term Annotations

Set type: biological term
Association: gene-biological term associations from literature-supported statements describing functions of genes
Measurement: association by literature curation

Genes (89):
AKT2, DUOX2, GTF2H4, TPH2, MAP2K1, CACNA1D, F2, F11, FBN1, MAPK1, MAPT, LAMC2, AR, CSF2, PIK3CG, PLAT, TNFSF13B, MAPK9, CCN2, ATOX1, SERPINB4, STAT3, POU2F1, NUP133, ATN1,
CMKLR2, KCNN4, FKBP1B, MAPK8IP1, SYK, DMP1, KIR2DL3, GYS1, FGD1, PPP2CA, GKN1, BAG1, MVP, TFPI, SMAD3, CCNG2, INPP5B, HDAC1, EP300, KIR2DL1, TP73, DRAM1, F9, SMAD2, MAP3K5,
EGF, MAP3K1, PRNP, INS, CNBP, AGAP1, RPS6KB1, SGK1, SFTPD, MUC4, PTK2, KAT2B, IL6, CCND1, LOXL1, GJA3, HTT, ERBB2, PES1, MYOC, CTNNB1, CDKN1A, FGA, ATP7B, CXCL12,
CD4, GUCA2A, TNFSF10, JUN, MAGEA11, GP1BA, LAMA3, DKK1, TRAF6, REXO1, KCNJ1, CCL15, MAPK8, RYR2
